# Hemopexin-like domain

Organism: Homo sapiens
Source: Harmonizome dataset InterPro Predicted Protein Domain Annotations
Set type: protein domain
Association: protein-protein domain associations by sequence similarity to domain signatures
Measurement: association by computational motif search

Genes (23):
MMP15, MMP21, MMP10, VTN, MMP14, MMP2, MMP3, MMP9, MMP28, MMP11, MMP25, MMP8, MMP1, MMP17, MMP12, MMP19, MMP13, MMP24, MMP20, PRG4, MMP27, HPX, MMP16

Link: https://www.ebi.ac.uk/interpro/entry/IPR000585
